HMEC
Homo sapiens, Harmonizome dataset Roadmap Epigenomics Cell and Tissue Gene Expression Profiles

Set type: cell type or tissue
Association: gene-cell type or tissue associations by differential expression of gene across cell types and tissues
Measurement: gene expression by RNA-seq

High expression (519):
CCDC51, TNFRSF6B, ORMDL2, HARS1, MYH15, SLC20A1, SLC37A2, ELAC2, MOCS3, MLF2, EIF3CL, ALDH1A3, FADD, APEH, ACER2, NSDHL, MED27, ANGPTL4, IFITM10, STYXL1, DUSP7, HYAL3, SLC31A2, FTSJ1, ARF5,
PORCN, CLP1, ZDHHC3, EFL1, MEAK7, GPN2, AHCY, PREP, TUBG1, PWP2, ADPRS, EBP, NUDT2, WNT9A, ADORA2B, HCAR1, SEC14L2, DLK2, KCNJ5-AS1, MAEA, TM7SF3, PAK6, POLH, DPCD, EIF5AL1,
S100A2, AP1S1, SUGCT, LETM2, GSS, TXNDC17, SEMA4F, MANBAL, TMEM63B, PI4K2A, SLC2A9, P2RY2, WDR77, PNPO, SLC20A2, UBE3C, KCNN4, MAP3K9, CCNA1, EXT2, RPUSD2, TEX2, EIF3I, TTC12, HPS6,
THOC3, CTSC, FERMT1, DHRS7B, DAB2IP, PYGO2, PEX3, EIF6, PIP4K2C, PPM1J, ACOT7, ACAD9, UBC, MYCBPAP, KCTD11, C1orf174, RPP38, GCLM, TFCP2L1, ERCC6, IPPK, EI24, LANCL3, PRNP, ARPC1A,
PTCD1, SARS1, ARPC2, MUL1, TNFAIP1, ZFYVE21, ANXA2, LAMA3, SEMA4B, ITGA3, TLCD3A, CLMB, PTGES, GEMIN8, SDC1, GRAMD2A, HTR7, ATP6V0D1, RAB8A, STON2, DSE, MBD1, AP1S3, SLC3A2, APOBEC3G,
TBC1D2, RUVBL2, MAPKAPK3, SLC71A3P, PSMD9, APP, SLC35E1, CAP1, CYP27B1, WFDC3, TSPAN1, TNK1, PGAM1, BCAP31, IMP3, ITGB6, DHRS1, LAMB3, ITGA2, TGFA, C1orf74, EIF2AK4, TUBB6, CTDSPL, S100A16,
COL17A1, PYGB, ARTN, PTHLH, ACLY, LYPD5, DUS2, TMEM79, POP1, RHOD, LDHA, STAMBP, GEMIN4, DOLK, SH3TC2, SERINC2, IL1RAP, DCBLD2, THSD1, ASAP2, ATRIP, TWF2, NDRG1, PPP1CA, MRTO4,
ATP5MF-PTCD1, BLCAP, EFNB1, RANGAP1, SLC35B2, TRNAU1AP, JUP, PWP1, TRAPPC4, MTF1, CA12, CAPG, LDLR, SFN, FAAP24, ACER3, GALNT14, GALNT18, ITPR3, HAS3, ZDHHC16, C11orf91, TMEM11, PNPLA4, TMC7,
CBR1, VDR, WDR54, SDF2, CEP104, SHC1, UPP1, DPP3, DUSP10, DDB2, NPM3, RAP1GDS1, RNF25, FLNB, SPHK1, MTAP, ZDHHC5, ELP6, TRAPPC1, RCOR1, DNAI3, TFDP1, PTAFR, ZNG1C, ITGB4,
HRAS, RAB6C, PPME1, HMBS, CLOCK, PLP2, NOMO2, PROM2, SUV39H1, MPI, OTUB1, FDPS, HOMEZ, ERCC1, ACTN1, CSNK1G1, APOBEC3C, RNF145, PYGL, DHDH, P3H2, MACROH2A1, ULBP2, TMED9, ARFIP2,
MICALL1, PRKCD, ELOVL1, RHOC, LINC01547, CAPN1, SS18, WDR1, EHD4, IGFBP6, TNFRSF10A, MOB3A, GSTO2, F3, TRIM35, NKPD1, METTL27, COLGALT1, SAC3D1, KIAA0930, IL20RB, HMCES, CDCP1, CD59, PSMD3,
REEP4, MED11, PPP4C, METTL13, INTS5, EPN3, ZMYND19, BCAR3, DUSP14, ADK, EIF3C, AMOTL1, CD109, UXS1, SUMF1, DNAH2, EMC8, DESI1, HDAC3, TOR3A, MAD2L1BP, TPST1, LARP4B, CDIP1, NIPAL3,
AGTRAP, KCNJ15, CLPB, NF2, ITGB8, ZNF79, CTBP2, TSEN34, CLPTM1L, KLHL18, RAB3D, RUVBL1, NPC1, UCHL3, INKA1, EIF2B2, KCTD1, PTGFRN, APEX2, STN1, PKM, SNRPD3, XKR9, PEF1, S100A13,
FBXO2, UROD, INO80C, PDCD6, SQOR, ST6GALNAC2, TUBGCP2, CMTM7, HMGXB3, TBC1D3P2, CARD10, ZNF526, HACD2, RABGGTA, PNP, PSMD2, SEMA3F, RBFA, TIGAR, PLXNA1, PHB1, TRAF3IP2, ESYT1, HSF2BP, DUSP6,
ENTPD7, PTDSS1, DRAP1, PHEX, PPIAL4G, DNAJC5, AP1B1, PHLDA3, IRS1, MICAL2, MGMT, TMEM154, XYLT2, ZCCHC17, CFAP251, JAGN1, AREL1, TINAGL1, SOX15, OTUB2, C14orf119, LRRC8A, UMPS, GAPDH, BMP1,
APOBEC3F, PSMB5, IRF6, RRP9, GM2A, EDARADD, DCPS, ULBP3, ISG20L2, RAB38, PRPF4, CDH3, NOP16, TMEM102, TUBA4A, CNTNAP3, ADCY3, UBA6, METAP1, HTRA1, ZNF860, C2CD2, TP53I3, KLC3, PTPN14,
TFB1M, TNFSF9, PTPN1, AP2S1, TRPM2, FARS2, L3MBTL2, GPR108, GALNT2, PPL, CD9, HLCS, CD82, STAC, DTD1, GCLC, SFT2D2, ATP10D, LPCAT2, ATP5MF, PRICKLE4, ADTRP, AMMECR1L, PYCR3, STEAP3,
CYREN, URB2, SCNN1A, LPCAT4, TNPO2, NOL6, SNX12, FUT5, REXO4, BAK1, ITGA6, CCND2, YKT6, AMIGO2, HFE, PPP4R1, ANXA3, CPT2, MTFMT, TMED3, TOMM40, ZSCAN5B, TPI1, PSEN2, PAQR7,
EIF3D, KRABD1, RRAGA, FLAD1, PGBD3, POLA2, SNCG, ETHE1, SRPX, AFAP1L2, PELO, TP73, DNTTIP1, COMT, SEC23B, LRIG3, PFKP, NSUN2, MYO1B, NUP62CL, NUMB, ELMO3, STPG1, PMPCA, TOE1,
RETREG3, PLAU, YARS2, RAD51C, EIPR1, PGK1, NGFR, GPI, PSMA7, ZNF114, DCTPP1, UFD1, GPR180, SLC9A7, DCBLD1, MOK, SMARCAL1, URB1, PGF, LCMT2, CFAP20DC, FHIP1A, LGALS1, EIF4A1, PDP2,
TNFRSF10B, RASAL2, AKR1B1, CRK, SYPL1, RTTN, IFT70B, TCF19, TGFBR2, CAV2, TOR1A, RTKN, CHRNB1, NUTF2, NEFH, IMPDH1, CCNB3, HR, TIMM22

Low expression (629):
ALDH2 HVCN1 TBL1X EBF4 BLMH FES KANSL1 RASD1 NPEPL1 EPB41L3 CACNB4 AKR1E2 LARS1 KMT2E HTATSF1 SGK2 PDE4B LOXL4 PPWD1 NR4A1 PHACTR1 TRANK1 REPIN1 NCALD ARSG
SLIT1 PODXL2 FTL GSTM4 MON2 SAMD11 ATP2A3 KSR1 PLBD1 ANKS1B YIPF4 F8A1 HINT3 RBM39 XPA SYNGR1 EIF1 RHOBTB3 PPP1R9A KCNC3 ACRBP KIAA0408 HSD17B1P1 TAS2R31 RENBP
PHACTR4 BCOR NRN1L SLC24A3 LEFTY1 TMEM170B L3MBTL4 VAMP2 ZNF711 PELI2 ZNF263 ZBTB10 DUSP8 PPP3CB LEKR1 IGSF10 EIF1B BIN1 PNRC1 ZC3H13 F8A3 HNRNPA3 SLC4A4 PCBP2 HSD17B13
RCN3 SNTB1 ZNF781 RBM33 PRKAR2B PLIN2 RERE SAMD14 HNRNPD SLC15A3 AMN AEBP1 ENTPD1 ADGRA2 MEF2C PTPRJ HNRNPH3 AMOT ZNF682 PGBD5 RHOU PALM MAP1LC3B BROX DNMT3A
CNRIP1 SPATA13 RUFY3 AEBP2 RASGRP2 DPY19L2 STRADB C18orf32 TNXB CSDC2 LIMD2 ZNF155 BKGD COL28A1 TTYH2 AKAP19 PET100 PKDCC GPRASP1 MSANTD2 GIPC3 GNG7 F8A2 DIP2C CYBA
AXIN2 ANKRD13C ELAPOR2 PPIL4 CDKN1C WIPF1 SCAPER PPM1B TIGD7 C11orf96 PCMTD2 SSC5D CDK11A PRKN POU6F1 LYL1 NFATC2 MIA3 KAT6B CCDC102B VEZF1 GAB2 CACNA1A SYNCRIP PALD1
GFPT2 ELMO1 PREX1 TLR9 MXRA8 TTC28 RNF208 FRA10AC1 ATG14 SLC26A1 GRAP GSTM2 SOBP CHD2 LONRF1 CCDC117 ZNF22 ZNF572 PSEN1 FOXN3 DHX29 NCOA1 WTAP ZNF844 PGGT1B
HSPB6 SLC2A10 SVBP RNF157 IPO8 SNAI1 ZNF660 CDH2 ZNF639 ZMAT1 RBM20 GKAP1 CCNK MTCL3 RASGRP1 UBE2D2 SIGIRR IL18BP ZNF521 TOX SLTM YPEL1 TNFAIP2 RBM17 MERTK
ACSBG1 CACNA1B PPM1H OSCAR PTP4A3 GSTM1 PTGER3 GALM SMNDC1 KBTBD11 RSPH10B2 PLXND1 PROB1 IPCEF1 SENP7 DNAJC14 MDM4 TBX1 CRIPT HDHD2 SLC9A8 TAF15 IQSEC1 FNBP1 DLEC1
SLC3A1 DTX3 SFT2D3 EIF5B SLC40A1 C1orf167 CREBZF GCNT2 PDGFRL RIPOR3 UBQLNL TMA7 FN3K JADE1 PIANP SOX18 CHKA TIGD1 CRY1 CBR4 COQ10B TENT4A PLEKHO1 SFSWAP DERL3
AMIGO1 ZFAND5 GARNL3 RAB2B PPP1R16B ZNF587 TARS3 GNB3 DLL4 ENSA PGRMC2 MDP1 ANKRD10 LMBRD1 CCDC82 CIMIP2A IFI6 C2orf68 KMT5B CWC22 FRG1BP CCDC154 EFCAB13 RALGPS1 TP53INP2
CRIP1 LSM1 MCF2L MFF COMMD10 SNX4 TNFRSF4 GOLM2 TIE1 ARHGAP17 MYLIP LUC7L WFIKKN1 CRAT PNISR UBE2Q1 HPCA R3HDM2 PRAM1 ADRA2A LRRC32 ARL5A RAB21 MAGOH SETD1B
PCBP3 TAMALIN RB1CC1 RARS2 KCNE3 ESF1 RBM25 SULT1A4 BCLAF3 ATP1B2 FCGRT PTPRN2 DLGAP1 ZBED3 NACA SFMBT2 DCP2 CDC50A KIAA1614 ZBTB40 MYADM CASD1 CABIN1 ZNF558 ID2
JUND LRRC4B CDKN1B RCOR3 PKN1 TTC19 STAG3L1 CCDC174 CCDC106 ASPRV1 PNMA6A SAP18 PIK3AP1 FBLN2 SWT1 PODXL RSRC2 WDR26 GAS7 TGFBR3 USP7 ARPC3 PNN SYT11 CLIP3
HSD17B14 RPAIN SAFB2 CREBBP C22orf46P FAM193A NDUFA5 RHOT1 NR4A3 MMP23B GOLGA6L9 NRN1 HERC1 LRRC75A FBXO11 SCARF2 PDK2 SLC26A11 ABCC9 GABARAPL1 PIPOX UBE4A SDHAF4 ACADSB TNFRSF1B
FGF18 COLQ IQGAP2 ATP8A1 CELF2 ZNF257 ZNF652 CUX1 ZMIZ2 INSR SLC35E2B SYF2 N4BP2L2 MUC1 RNF168 EIF3A PHF10 PURB PPP2R3C CMKLR1 GLIS3 GSE1 TRIM13 VAMP4 RELCH
KCNQ4 ANP32B INAFM1 TOR4A ST20 NUCLEOLIN ANKRD12 INPP5B NDRG4 ZFAND3 IRF7 MBTD1 FAM184A ATP6V0E2 MORC2 CXCR4 TIA1 MITD1 DLG4 KLHL24 ZBED1 PHF21A CFDP1 CLCNKA MICU3
GSTM3 AUH P4HB ARGLU1 TRAPPC14 ATF3 FAM174B PCOLCE OGA CPT1C PIP5K1B EMILIN2 ANKRD13C-DT COCH GABARAP ZBTB46 POLR2A FBLN5 ZEB2 ZNF189 FILIP1 EFEMP2 FRMD3 SPCS2 WBP4
PARD3B MAGI2 RAD17 PARM1 CIZ1 CLASRP IQCN TDRD3 JAM2 ARMCX4 CERT1 DCLK2 ZNF788P PTCH2 NSRP1 ZNF704 HMGN3 NOSTRIN C2 IFITM2 CFAP410 KANSL1L SNRNP27 ZFP2 LUC7L3
TRMT13 KIF5C RMI1 DCHS1 ZMIZ1 FGD5 CGGBP1 TOP1 C6orf120 STON1 CFP POLR2K HSDL2-AS1 BMPER WASHC2C LRRC8B ZDHHC17 FAM194C THAP3 SH3BP2 SECISBP2L VPREB3 PCCA FIP1L1 PDE3B
PLCL2 CHRNA7 APOOL RSRC1 POLI TEX35 DNAJC7 RRAGB HDAC5 HYPK ESAM IFITM1 DACT1 GYPC GRAMD1B TCF7L2 C1QTNF4 ATP8B4 LAMC3 ZNF3 NOL7 EP400 MADD FXYD1 SEM1
RBSN BACC1 HTRA3 PGGHG PATZ1 MAFB CARMIL3 ZNF24 PAIP2 GPBP1 CHD8 FAM8A1 UPK3BL1 PTBP2 NUDT16 RASA4 NUP214 HNRNPDL RBPMS2 ZNF180 MYO1F KRABD2 STK40 EGFL8 HEY2
SMARCE1 SPON2 WNT11 CHORDC1 DRICH1 AATF GARRE1 UBTF SAT2 KIF26A ICA1 SNRPB2 NDN ACTR6 MDK MYEF2 CENATAC LIMS2 GRB10 ZNF580 GIGYF1 UNK VHL KLHDC1 CHMP4B
ZNF69 RSPH10B TAF7 RPGR EPHA10 PGPEP1 LRRC24 GOLGA8IP UBL3 BEX1 SYP SMG6 SLC7A7 HEYL DBP LDB3 HNRNPH1 TTC33 DISC1 ETFRF1 SEMA6C ARHGEF6 TBX6 HNRNPUL2 ZC3H6
SREK1 HMGB1 KIF1A CELF6 GSPT2 EMID1 PRR14 GATAD2B PHF1 RBM6 PPP4R3B SRSF5 SELENOP SARM1 BICRA HIF3A LRCH4 CACNA1H ULK1 CIRBP EFR3B NEURL2 SIRT1 USP48 AFF3
NAPB FAM43A TEX29 PRDM2
